microRNA set: AP000473.5
Species: Homo sapiens
Database: miEAA, NPInter mature

microRNAs (1):
- hsa-miR-106a-3p
